# TCCSUP

Organism: Homo sapiens
Source: Enrichr library DepMap CRISPR GeneDependency CellLines 2023
Set type: genes whose CRISPR knockout reduces the fitness of a cancer cell line
Resource: https://depmap.org/

Genes (420):
SAMD4B MRPS17 COG4 RANBP1 FANCM UBE2H NDE1 SCRN2 RHBDF1 INTS13 XRCC2 MRPL48 ZNRD2 YTHDF2 ARNT SLC31A1 ATP5ME SNRNP48 VOPP1 CD2BP2 KRTAP10-9 TNPO1 LARS2 GLUL RNF168
MYBL2 SRRM2 MRPL15 DNAJB6 ZNF273 CNOT2 WDCP RASA4 MRPL24 SP2 SNAP29 NGRN MRPL23 BARD1 ARPC2 STIP1 FAAP24 ATP5MG GADD45GIP1 ATP5PF DET1 PDPR FAM229A DDX1 SFR1
SOX4 KLHL11 PTTG1 MTRF1L MRPL17 FUBP1 CTAGE9 PROCA1 CRAMP1 FBXO42 HMGN1 PPA2 ABRAXAS1 RELA RASGRP2 PIK3R4 EHMT2 INTS10 SLMAP CA5A MEAF6 ATXN10 POM121 DDA1 YME1L1
TRIT1 SVBP CAMLG PRORP CKS2 KRTAP5-3 MRGPRX3 ZNF217 ATP5PO MRPS6 NUP35 KNTC1 TSPYL5 TSFM MRPS35 MRPL12 MSL1 ADAT3 HNRNPA2B1 AIMP1 PRAMEF18 H3-4 RHOA SLC4A5 AQP7
ZNHIT1 NR2C2AP MRPL28 ISCA1 HSP90AB1 MED24 UBR5 FAM89B CNOT11 CYFIP1 TBC1D28 INTS15 MT1G MRPS27 BRCA2 HAP1 EPOP FARS2 FAAP100 AIP TRUB2 MCMBP AHR LST1 BRCA1
MRPL19 ITGA2B KLF16 FOSL1 CCDC137 RNF25 OCLN UQCC3 KRTAP4-3 SRRD TIMM8A CDS2 ADAT2 CCDC144A C1QBP HUS1 C1QTNF4 MRPS30 PPIAL4G REV3L CHD8 METTL17 XYLT2 MIB1 LYSMD1
BTAF1 OR1D5 VPS16 AARS2 SLC25A38 MRPL2 CWC25 GOLGA8R MRPL9 MRPS26 TSEN34 PYURF ITGB5 UBIAD1 DOT1L NAA35 AKR1B15 CITED2 C9orf78 RNF123 C3orf38 TIPRL MRPS18B PRUNE1 DNAJB12
EAF1 VPS45 MATN1 LRRC37B SLC35B2 RARS2 JTB MRPL11 WASF2 POTEH CHTF8 CXCL1 RTRAF CCS WDR48 RCC1L ANKRD52 OR4K1 MRPL20 ESCO2 PC CDC25B LCE3A MEN1 TSLIG3B
VPS52 TRMT61A ERAL1 NME2 MRPL13 VCL WDR73 PKN2 CHTOP ZC3H13 GLRX3 OST4 ARHGAP11A HEXIM1 PRCC REXO2 MRPL18 RBSN PTMS GPATCH1 AIFM1 NISCH GTF3C6 COXFA4 SLC1A5
MRPL54 CDIN1 MARCHF6 INTS14 ELOF1 FBLIM1 RALBP1 PSMG1 GJA3 MRPS7 EPN3 FAM50A KATNB1 DPY30 ISYNA1 CCNE2 EARS2 MRPL46 SSBP3 EXT2 USE1 UBE2V1 ZFC3H1 JMJD6 MRPS15
SRSF9 COA5 COP1 SLC25A26 KPNA4 MRPL16 RB1CC1 CNOT9 KMT5B RSAD1 C19orf25 KDM5C AMY2A PARS2 MARK2 ALX3 TLCD1 IMMT MIX23 ATG9A PDS5B LRRC37A2 NSMCE2 PPIH DHX30
ITGAV ATP23 PHF12 EMC6 CTC1 FERMT2 RPUSD4 ZNF638 INPP5K CENPX ARID2 PTK2 LIG1 HAPLN4 KRT33A EFR3A HLA-C ANKRD65 WARS2 MRE11 THRAP3 LMNA KAT2A AOC3 VTI1B
TMEM242 SFTA2 FGFR1 QRSL1 DOLK ZRANB2 TADA2A CASC3 FERMT3 ZMYND8 OR4C46 TRIP13 SAFB MAFF EEFSEC SEC62 ZC3H10 EIF3K B3GAT3 ADNP SNAI1 PNKP LENG8 ABHD17A ZEB2
RRAGC PUS3 METTL1 DICER1 LDLR RAB6A HNRNPA1 C17orf58 STAG2 GOLGA8N SUCO OR6C6 TUFM NFE2L3 PRDM10 PSTK TADA3 EIF5AL1 TRAF2 CUL2 TRAF6 C18ORF21 HSD17B10 RAB5C RAD51B
AASDHPPT CMIP BMPR1A FAM91A1 BLTP2 RCOR1 MRPL44 NSMCE1 MATR3 HNRNPA0 PNISR AAAS ASCC3 SLC29A2 NCKAP1 TRIM9 EDC4 CYB5R4 LEMD2 ZBTB12 ARTN RPRD1B BRAT1 MRPL47 PALB2
MESD FKBP1A FOXO3 MAEA EFNA3 MRPL58 ELMO2 PTCD1 SUZ12 CTDNEP1 GOLGA6D KDM8 TRMT10C RMND5A RABL2A E2F3 MTIF2 KDELR2 WDR26 ATG3 PPP6C GPI ARHGEF7 NSUN4 UTP14A
DBF4B ATG13 LDB1 GLRX5 NASP NDUFAF3 KRTCAP2 EXT1 PIK3CA SPTSSA MRPL3 NACA2 PSMC3IP SLC25A5 SEPSECS H2AC7 TPRKB LAMTOR4 VPS4A GFM1
